N-terminal peptidyl-glycine methylation
Xenopus laevis, Gene Ontology annotations

The methylation of the N-terminal glycine of proteins to form the derivative N-methylglycine.

Identifier: GO:0018013
Parent terms: is a N-terminal protein amino acid methylation; is a peptidyl-glycine modification
Aspect: biological process
Evidence codes: ISS sequence or structural similarity

Genes annotated directly (2):
- ntmt1.L (N-terminal Xaa-Pro-Lys N-methyltransferase 1 L homeolog): acts upstream of or within, ISS
- ntmt1.S (N-terminal Xaa-Pro-Lys N-methyltransferase 1 S homeolog): acts upstream of or within, ISS
